Organism: Drosophila melanogaster
Source: Alliance of Genome Resources disease annotations
Evidence codes: IEA electronic annotation

Associated genes (7):
- alphaTub84B (alpha-Tubulin at 84B): implicated via orthology, IEA based on Tuba1a (Mmu)
- alphaTub84D (alpha-Tubulin at 84D): implicated via orthology, IEA based on Tuba1a (Mmu)
- alphaTub85E (alpha-Tubulin at 85E): implicated via orthology, IEA based on Tuba1a (Mmu)
- betaTub56D (beta-Tubulin at 56D): implicated via orthology, IEA based on TUB2 (Sce)
- betaTub60D (beta-Tubulin at 60D): implicated via orthology, IEA based on TUB2 (Sce)
- betaTub85D (beta-Tubulin at 85D): implicated via orthology, IEA based on TUB2 (Sce)
- betaTub97EF (beta-Tubulin at 97EF): implicated via orthology, IEA based on TUB2 (Sce)

Disease: tubulinopathy
A congenital nervous system abnormality characterized by complex cortical malformations including in most cases dysmorphic basal ganglia that has material basis in mutation in one or more of the tubulin genes.
Identifier: DOID:0112227
Parent terms: is a autosomal genetic disease; is a congenital nervous system abnormality
